Organism: Homo sapiens
Source: UniBind robust binding sites (part 5 of 13)
Method: ChIP-seq peaks with a well-placed motif match, within 1000 bases of a transcription start site; from most of the collection's experiments

Genes with a site, most supported first, continued:
SMIM39, AC013731.1, ENSG00000213981, SP5, DYNC1I2, ITGA6, MTX2, HNRNPA3, AC079305.3, MIR4444-1, PJVK, PDE1A, WDR75, ASNSD1, ASDURF, ENSG00000286165, NAB1, MYO1B, MYO1B-AS1, SF3B1, MARS2, CREB1, ACADL, SPAG16, ENSG00000196096,
LINC00607, USP37, TRIP12, FBXO36, GPR55, PSMD1, PTMA, EIF4E2, TIGD1, MIR5001, UGT1A3, ARL4C, LRRFIP1, DTYMK, AL034548.1, ZCCHC3, ENSG00000256566, MIR103A2, MIR103B2, FLRT3, PYGB, KIF3B, ENSG00000287850, ENSG00000237662, NECAB3,
AL121906.1, ASIP, TP53INP2, MMP24OS, CPNE1, RBM12, ROMO1, NFS1, RPN2, MANBAL, RALGAPB, PLCG1, PLCG1-AS1, OSER1, OSER1-DT, DNTTIP1, NCOA5, ZNFX1, SNORD12C, ENSG00000277830, RNU6-1146P, ENSG00000124097, SS18L1, YTHDF1, EEF1A2,
ENSG00000290226, SOX18, ENSG00000286155, NRIP1, USP25, LINC01695, IFNAR2, IFNAR2-IL10RB, ENSG00000223799, IL10RB, AP001432.1, ERG, B3GALT5, ZBTB21, HSF2BP, RRP1B, PCBP3, LINC01664, TUBA8, ENSG00000260924, IGLV1-44, RSPH14, ENSG00000224277, GUCD1, AL022323.2,
MIAT, HORMAD2, HORMAD2-AS1, MTFP1, SEC14L6, IL2RB, GGA1, TRIOBP, PICK1, CSNK1E, RPL3, SNORD43, SYNGR1, TAB1, SLC25A17, RANGAP1, PARVB, KIAA0930, ATXN10, ENSG00000197182, PPARA, ENSG00000288871, PPP6R2, SCO2, CIMAP1B,
SYCE3, ARSA, ENSG00000289244, OXTR, ENSG00000272410, GHRL, RPL32, XPC, LSM3, NR2C2, FGD5-AS1, TBC1D5, SGO1, ENSG00000231304, C11orf98P3, RPL21P40, RPSAP11, PLCD1, WDR48, SCN11A, AC099541.1, ZNF660, CCR5, SLC26A6, NCKIPSD,
PRKAR2A-AS1, RASSF1, RASSF1-AS1, TEX264, LOC124906237, GRM2, WDR82, GLT8D1, SPCS1, PRKCD, TKT, CACNA1D, FHIT, ENSG00000244513, TMF1, AC134508.2, ENSG00000291222, AC017015.2, CRYBG3, ENSG00000282527, CLDND1, CLDND1-AS1, TFG, ENSG00000242759, CCDC80,
USF3, ZDHHC23, AC026341.1, GSK3B-DT, POLQ, SEC22A, ENSG00000239523, TPRA1, MCM2, SEC61A1, NUDT16, SLCO2A1, RYK, ENSG00000214289, STAG1, STAG1-DT, PXYLP1, RNF7, ENSG00000285558, ATP1B3, GYG1, EIF2A, P2RY1, STRIT1, RSRC1,
TRIM59, GOLIM4, PHC3, ENSG00000279673, ENSG00000233885, PARL, ENSG00000283765, RPSAP31, NMRAL2P, BCL6-AS1, CCDC50, ENSG00000232874, CPN2, FAM43A, LINC01972, LINC01968, PIGX, RUBCN, ZNF141, ENSG00000251535, AC079140.6, MAEA, UVSSA, LRPAP1, WDR1,
ENSG00000289865, CCDC149, ANAPC4, UGDH, UGDH-AS1, GNPDA2, ENSG00000251334, SCFD2, KIT, DCK, ENSG00000250877, BTC, CXCL11, RPL36P8, SCARB2, CCNI, ENSG00000289496, AC092674.1, ANXA3, ENSG00000284516, COQ2, HERC3, AC097478.2, AC097478.3, CCSER1,
AC019131.1, EIF4E, MIR8066, SLC9B2, CXXC4, LEF1, ALPK1, CAMK2D, SEC24D, LINC02615, PCDH18, AC131956.2, ENSG00000249661, SMAD1, LSM6, LRBA-AS1, MND1, PDGFC, PPID, MSMO1, AC080188.1, SPCS3, SPCS3-AS1, ENSG00000289149, ING2-DT,
LRP2BP, CYP4V2, FLJ38576, RNU6-1055P, EXOC3, ENSG00000221990, ENSG00000279908, ENSG00000248337, RPL36AP21, RPL21P56, NADK2, PLK2, KIF2A, ENSG00000248288, ERBIN, SREK1, LOC101928819, AC010273.3, ENSG00000249743, CERT1, LOC124901013, ARRDC3, SKIC3, ENSG00000249515, RN7SKP89,
SNX2, LMNB1-DT, C5orf63, ENSG00000279446, ENSG00000197536, LINC02863, VDAC1, AC008608.2, JADE2, PCBD2, ENSG00000279799, CATSPER3, PAIP2, IK, NDUFA2, MIR3655, PCDHGA5, RELL2, HDAC3, PCDH1, KCTD16, LARS1, ENSG00000253618, TIGD6, ANXA6,
AC008641.1, EBF1, NSG2, RNF44, NSD1, MXD3, B4GALT7, ENSG00000253520, AC034213.1, AC008443.3, DUSP22, ENSG00000287265, ENSG00000271727, EXOC2, ENSG00000280423, AL138831.2, ENSG00000288904, CD83, ENSG00000271888, RPL5P20, E2F3, ENSG00000289981, RIPOR2, SLC17A4, ENSG00000291338,
ENSG00000216331, H2BC8, H2AC8, ENSG00000289447, BTN3A3, ABT1, H2AC15, H2BC15, OR2I1, RPP21, TUBB, GTF2H4, ENSG00000288473, NFKBIL1, ABHD16A, VARS1, ZBTB9, ENSG00000274259, GRM4, ILRUN, BLTP3A, MAPK14, LINC00951, ENSG00000124593, PRICKLE4,
CUL7, KLC4, SRF, VEGFA, ENPP4, AL035701.1, RAB23, PHF3, ADGRB3, KHDC1, IBTK, GABRR2, BACH2, ENSG00000260271, ENSG00000279403, COQ3, PNISR, ENSG00000228506, ENSG00000276620, FOXO3, GTF3C6, RPF2, LAMA4, LINC02518, HSF2,
HINT3, LAMA2, VNN2, UTRN, AL138916.1, PPIL4, RMND1, FBXO5, AL080276.2, ENSG00000218757, TMEM181, AL596442.2, PRKAR1B, NUDT1, MRM2, ENSG00000286192, CHST12, FOXK1, ENSG00000273084, C1GALT1, ETV1, CDCA7L, RAPGEF5, SNORD93, NFE2L3,
ENSG00000225264, DPY19L2P3, ENSG00000231916, YAE1-DT, YAE1, CDK13, ENSG00000259826, LINC00957, ENSG00000218586, ZNF138, SNORA15B-2, RABGEF1P1, LOC100996437, RSBN1L, APTR, PON1, ARPC1B, POP7, VGF, ZNHIT1, AC005096.1, SH2B2, NAPEPLD, ENSG00000228393, SLC26A4,
AC005046.1, ENSG00000004866, FAM3C, WASL, WASL-DT, ENSG00000242588, LOC105375501, ENSG00000290319, MTPN, UBN2, TBXAS1, TMEM139, CASP2, ENSG00000231840, AC005229.4, ZNF767P, AC005486.1, KBTBD11, MFHAS1, PPP1R3B, MSRA, ENSG00000253695, PINX1, TUSC3, ENSG00000279858,
ENTPD4, ENSG00000253390, AC107373.2, EXTL3, GTF2E2, LOC124902062, ZNF703, EIF4EBP1, GPAT4, ENSG00000253133, HGSNAT, LINC02984, FAM110B, C8orf34-AS1, MRPS28, AC004083.1, MIR4661, ENSG00000253105, MTDH, AP002982.2, ENSG00000253912, PABPC1, ENSG00000289653, LOC105369147, KCNV1,
MAL2, DNAAF11, ST3GAL1, CHRAC1, ENSG00000280303, MAFA, HSF1, DMRT2, VLDLR, VLDLR-AS1, AL136980.1, BRD10, PTPRD, BNC2, ENSG00000285169, AL161628.1, LINC01241, TRBV25OR9-2, TUBB4BP2, SIGMAR1, IL11RA, ENSG00000288583, LOC105376030, ZBTB5, TRMT10B,
AL512625.2, PABIR1, KLF9, RNA5SP285, CARNMT1, LINC02872, DAPK1, LINC01508, ENSG00000289123, ZNF169, SLC35D2, ZNF782, ENSG00000270332, TMEM38B, ELP1, ABITRAM, TMEM245, LRRC37A5P, PTBP3, HSDL2, DENND1A, SCAI, TOR2A, SLC27A4, ZER1,
ENDOG, DOLPP1, AL592211.2, TOR1B, FUBP3, AK8, SPACA9, SURF6, SNORD24, REXO4, ADAMTS13, WDR5, ENSG00000273249, RNU6ATAC, COL5A1, NACC2, ARRDC1, ENSG00000283411, RAB9A, MOSPD2, PIGA, CLTRN, GRPR, CDKL5, EIF2S3,
PDK3, AL592164.1, USP9X, ACTBP1, CDK16, OPHN1, OGT, PHKA1, MORF4L2, ENSG00000231154, NXT2, PLS3, STAG2, MTM1, MECP2, FLNA, AC245140.3, RPL10, MPP1, TMSB4Y, ENSG00000290853, KDM5D, KDM5D-DT, AL645608.1, MXRA8,
AURKAIP1, TMEM52, CEP104, DFFB, NPHP4, VAMP3, MIR34AHG, LNCTAM34A, MIIP, AL137802.2, ENSG00000285853, LOC105376805, MUL1, LINC00339, LINC01635, ENSG00000289694, NIPAL3, DHDDS, SLC9A1, SYTL1, XKR8, AL512288.1, AL353622.2, SESN2, MATN1-AS1,
MIR6732, DNALI1, ENSG00000237749, GNL2, AL513220.1, EPHA10, MYCBP, HPCAL4, YBX1, RNU6-880P, ATP6V0B, ENSG00000285649, SLC6A9, ENSG00000288208, POMGNT1, RNF11, OSBPL9, ACOT11, AC096536.2, ENSG00000238242, NFIA-AS1, AL445205.1, INSL5, SERBP1, LRRC40,
ANKRD13C, ANKRD13C-DT, ST6GALNAC5, ENSG00000288822, LINC01555, C1orf52, CLCA4-AS1, ENSG00000228175, RN7SL692P, DPYD-AS2, TAF13, MYBPHL, PROK1, ENSG00000234020, LINC01750, ST7L, ENSG00000225650, BCAS2, ENSG00000274468, PIAS3, MRPS21, TDRKH, TDRKH-AS1, S100A11, LCEP1,
IVL, CKS1B, MIR92B, THBS3, GBA1, ASH1L-AS1, GON4L, DCAF8, ALDH9A1, METTL13, C1orf105, CACYBP, LOC105371622, COP1, ENSG00000236021, ENSG00000231905, TOR1AIP1, AL353708.3, COLGALT2, ENSG00000285847, LAD1, AC119427.1, NAV1, ENSG00000234678, AL691482.3,
PPFIA4, AVPR1B, AVPR1B-DT, DYRK3, DYRK3-AS1, IL20, NSL1, TATDN3, AL360013.2, TLR5, CAPN8, ENSG00000272562, STUM, ENSG00000279306, TRIM67, GNPAT, FSAF1, MAP3K21, LOC124904553, ENSG00000289377, LGALS8-AS1, RNU5F-8P, AL359764.2, OPN3, CHML,
ZNF496-DT, ZNF672, DIP2C, GTPBP4, AL359878.1, ADARB2, PFKFB3, LINC02649, SFMBT2, KIN, ATP5F1C, CAMK1D, NEBL, ENSG00000231920, MLLT10, RNU6-306P, RN7SKP220, ENSG00000282996, RNU4ATAC6P, ARHGAP12, ZNF37A, ENSG00000283930, ZNF33B, ZNF239, RASSF4,
TMEM72-AS1, AL353801.3, SGMS1, ASAH2B, SRGN, FAM241B, MACROH2A2, SEC24C, LOC124902453, AC010997.5, RNU6-325P, ADIRF, ATAD1, FAS, PANK1, AL391704.1, PCGF5, TCTN3, LCOR, ENSG00000260475, NANOGP6, LZTS2, CNNM2, LOC107984265, SFR1,
RN7SKP278, MIR6715A, MIR6715B, INPP5F, RN7SL846P, AC063960.2, AL731577.2, PPP2R2D, ECHS1, MIR210, MIR210HG, EPS8L2, ASCL2, SLC67A1, RHOG, MRPL17, ZNF214, NLRP14, SCUBE2, ZNF143-AS1, SWAP70, RNU6ATAC33P, USP47, SOX6, NAV2-AS4,
ENSG00000254456, CCDC34, MPPED2, HIPK3, MIR3973, LINC02716, PEX16, HARBI1, ATG13, PTPRJ, SSRP1, SLC43A1, ENSG00000280010, LINC02739, ENSG00000255139, TMEM109, TMEM216, ENSG00000255947, ASRGL1, AP003306.2, ROM1, EML3, SNORA57, CSKMT, ENSG00000255432,
C11orf98, TMEM179B, AP001160.3, NRXN2, CAPN1, CAPN1-AS1, ENSG00000277599, AP5B1, KLC2, LOC124902694, RBM14, RBM14-RBM4, TMEM134, NUMA1, LRRC51, LRTOMT, STARD10, RAB6A, MAP6, AAMDC, GAB2, HIKESHI, ENSG00000280367, YAP1-DT, PDGFD,
AASDHPPT, KBTBD3, HSPB2, HSPB2-C11orf52, BCO2, REXO2, AP001267.2, KMT2A, IFT46, ENSG00000255121, CBL, USP2, OR10G7, ENSG00000289631, EI24, PUS3, GLB1L2, AC004672.2, ENSG00000289980, ENSG00000234589, ENSG00000285238, ENSG00000288814, ATN1, PTPN6, U47924.1,
PEX5, AC018653.1, NECAP1, RIMKLB, LINC01252, BORCS5, LOH12CR2, ENSG00000256627, AC087239.1, ENSG00000289928, SSPN, INTS13, FGFR1OP2, IPO8, AC012673.1, ZCRB1, PLEKHA8P1, SLC38A2-AS1, ADCY6-DT, TUBA1C, PRPF40B, NCKAP5L, BCDIN3D-AS1, COX14, TNS2-AS1,
SP1, HNRNPA1, COPZ1, CD63-AS1, PA2G4, NABP2, MARS1, SLC16A7, ENSG00000255866, RNA5SP362, LLPH, LLPH-DT, ENSG00000258048, PPFIA2, ENSG00000139323, POC1B-GALNT4, LINC02404, AC138123.1, ELK3, TDG, ENSG00000288744, AC089983.2, SSH1, MAPKAPK5, MAPKAPK5-AS1,
ENSG00000292259, PTPN11, DDX54, RITA1, RFC5, TAOK3, CIT, RAB35, RAB35-AS1, GCN1, PXN, AC069234.3, MIR4700, C12orf43, SETD1B, BCL7A, DIABLO, SNRNP35, RILPL1, LINC00939, AC079949.1, AC079949.5, SLC15A4, LINC02418, ENSG00000279700,
ZNF891, ZNF10, RPLP1P13, PAN3, AL138708.1, ENSG00000227254, DCLK1, UFM1, FREM2, LOC124903255, AZU1P1, SLC25A30, ENSG00000251015, SIAH3, LINC00563, AL359880.1, ESD, CTAGE10P, RNASEH2B, ENSG00000233672, FAM124A, KLF5, AL353660.1, MIR3665, SPRY2,
ENSG00000236176, SOX21, SOX21-AS1, ENSG00000275502, ABHD13, AL162497.1, LINC00396, AL442128.2, AL139384.2, ENSG00000289354, DCUN1D2, UPF3A, RNASE11, RNASE11-AS1, ENSG00000237054, PRMT5, PABPN1, EMC9, DHRS1, NOP9, LTB4R, SCFD1, RNU6-7, SRP54, ENSG00000258633,
TXNDC16, DDHD1, CDKN3, ACTR10, TOMM20L, ENSG00000258658, SNAPC1, MTHFD1, ENSG00000234911, TMEM229B, PIGH, DCAF5, SLC39A9, ERH, ADAM21, SYNJ2BP, SYNJ2BP-COX16, MAP3K9-DT, ENSG00000275630, AC004817.3, DNAL1, PTGR2, ENSG00000258653, COQ6, FAM161B,
ALDH6A1, LIN52, AC013451.2, FOS, ERG28, ENSG00000288762, SNW1, SLIRP-OT1, FLRT2, FOXN3-AS1, BTBD7, UNC79, DDX24, IFI27L1, SNHG10, SETD3, CCDC85C, ENSG00000258982, YY1, SLC25A29, AL161669.3, KIF26A, IGHV3-73, TUBGCP5, NSMCE3,
EMC7, PGBD4, MEIS2, GPR176-DT, ENSG00000259405, TYRO3, MGA, PLA2G4B, EHD4, COXFA4L3, BLOC1S6, ENSG00000260170, MYEF2, DMXL2, GNB5, ENSG00000259577, WDR72, ADAM10, ENSG00000286897, ENSG00000259238, ANXA2, RORA, ENSG00000259370, CSNK1G1, PIF1,
SPG21, HACD3, DENND4A, PAQR5, PKM, PPCDC, ENSG00000246877, RCN2, TBC1D2B, SH2D7, CTXND1, IL16, STARD5, CPEB1, AP3B2, UBE2Q2P1, LINC00933, WDR73, ENSG00000286505, IDH2, GDPGP1, CIB1, ENSG00000284626, TTLL13, ENSG00000261147,
NGRN, AC106028.2, ENSG00000272888, AC012409.4, SNRPA1, SNRPA1-DT, ENSG00000228201, ENSG00000219027, TELO2, SPSB3, RAB26, ENSG00000260778, AMDHD2, SRRM2, LINC00921, ENSG00000290183, UBALD1, SEC14L5, RSL1D1, ENSG00000263307, ENSG00000242307, TMC5, LYRM1, DCUN1D3, COG7,
LOC124903667, AC133552.5, AC109449.1, AC016597.2, ENSG00000198106, ENSG00000289029, ENSG00000273724, ZNF764, MIR762, HSD3B7, AC026471.4, SYNAGE, ZNF423, ADCY7, BRD7, AC007493.2, ENSG00000260765, RSPRY1, USB1, ZNF319, CFAP263, CDH8-AS1, BEAN1-AS1, CMTM4, MATCAP1,
ELMO3, CTCF, TANGO6, HAS3, NOB1, AARS1, DDX19A, DDX19A-DT, FCSK, AC009127.1, ZNRF1, MON1B, WWOX, CMC2, CENPN, ENSG00000286221, ENSG00000268804, PIEZO1, ZNF778, ENSG00000197912, CDK10, LINC02166, SLC43A2, ENSG00000279340, RNF167,
SLC25A11, PFN1, AC004771.3, ZNF232-AS1, DLG4, ELP5, CTDNEP1, ENSG00000181222, FXR2, NAA38, CYB5D1, NDEL1, AC015908.4, ENSG00000263648, AC055811.3, RASD1, DRC3, TOM1L2, GID4, ATPAF2, MYO15A, B9D1, SLC47A1, RAB34, AC023389.1,
NSRP1, AC104984.2, hsa-mir-423, MIR423, MIR3184, CCT6B, ZNF830, RASL10B, TADA2A, DUSP14, FBXL20, CDC6, SMARCE1, KRT15, ENSG00000267261, ENSG00000267658, ATP6V0A1, PLEKHH3, PTGES3L-AARSD1, PTGES3L, LINC02594, ATXN7L3, CCDC43, ENSG00000279879, SCRN2,
NFE2L1, SNX11, ENSG00000277542, NXPH3, TOB1, TOB1-AS1, AC005920.2, DGKE, ENSG00000279207, LPO, TUBD1, AC005901.1, MED13, MRC2, DCAF7, ENSG00000288894, CDR2L, SUMO2, ITGB4, UNK, MIR4738, EVPL, PGS1, LOC124904072, AC120024.1,
PPP1R27, MAFG, MILIP, LRRC45, CENPX, AC129510.2, HEXD, OGFOD3, FN3KRP, YES1, AP000894.4, DLGAP1-AS6, APCDD1, GREB1L-DT, ABHD3, DSG1-AS1, AC017100.1, HDHD2, SMAD7, C18orf54, STARD6, WDR7, TMX3, CBLN2, CNDP2,
AC103808.3, SLC66A2, SBNO2, STK11, CIRBP-AS1, FAM174C, PLK5, AC027307.1, AC012615.4, AP3D1, SF3A2, AC005786.2, MRPL54, MAP2K2, YJU2, ENSG00000280247, PTPRS, TUBB4A, ZNF358, MARCHF2, HNRNPM, ENSG00000279827, RAVER1, AC114271.1, KRI1,
ENSG00000267174, EPOR, ZNF491, AC008543.5, TNPO2, GET3, FARSA, NACC1, AC011446.3, RFX1, AC022098.4, MISP3, MIR1199, ADGRL1, NDUFB7, AC005785.1, AKAP8, MED26, ENSG00000141979, OCEL1, MIR3189, ELL, UPF1, COPE, DDX49,
ENSG00000213999, ENSG00000267383, AC008738.1, AC008738.5, GARRE1, ZNF792, DMKN, WDR62, THAP8, ZNF567, ENSG00000225975, ZNF875, ZNF793, ENSG00000267422, WDR87BP, C19orf33, TSLIG3C, ACTN4, RINL, SUPT5H, DYRK1B, FBL, C19orf47, RPS19, PHLDB3,
ZNF283, ZNF223, ZNF225-AS1, ZNF225, CEACAM16-AS1, ERCC1, ENSG00000269014, DHX34, ENSG00000288827, ODAD1, SULT2B1, AC026803.1, RPL13A, RCN3, VRK3, ZNF473, ZNF841, LOC137778871, MYADM, ENSG00000228323, ENSG00000224579, TMEM238, ZNF579, ZNF805, ZNF586,
SH3YL1, MYT1L, IAH1, AC092687.2, LOC100506405, LINC01376, NCOA1, CENPA, AGBL5, SLC5A6, ATRAID, PLB1, TTC27, FEZ2, PRKD3, ENSG00000273269, LOC105369165, BCL11A, LOC107985767, ENSG00000289855, RN7SL51P, LINC02245, CEP68, MEIS1, LINC01829,
TGFA, NOTO, DCTN1, INO80B, INO80B-WBP1, LINC01293, SUCLG1, ENSG00000289076, MAT2A, LINC01102, ST6GAL2, FBLN7, PAX8, CCDC93, ENSG00000279227, PTPN4, SFT2D3, SMPD4, MZT2B, ARHGEF4, ARHGEF4-AS1, ENSG00000276706, RND3, RBMS1, PSMD14-DT,
CERS6, GORASP2, OLA1, GPR155, ATF2, AC096649.1, MIR6512, UBE2E3, ENSG00000233996, SLC40A1, MFSD6, NEMP2, NEMP2-DT, CAVIN2, COQ10B, PLCL1, TMEM237, AC007279.2, CDK15, ENSG00000229647, AC079610.1, ENSG00000279348, RN7SKP38, BCS1L, ZNF142,
GMPPA, AC053503.5, OBSL1, IRS1, AC010735.2, SP110, ENSG00000237758, SNORA75, SNORD20, COPS7B, ENSG00000260622, PPFIA1P1, RAMP1, UBE2F-SCLY, PER2, ENSG00000283635, IFT54, D2HGDH, AC114730.1, UBOX5, FASTKD5, AL133396.2, ENSG00000182621, SNAP25, ESF1,
NDUFAF5, KIF16B, SNRPB2, AL034428.1, SEC23B, APMAP, AL035661.2, ENTPD6, NANP, ZNF337-AS1, BCL2L1, TTLL9, ITCH, ENSG00000289720, DYNLRB1, EDEM2, ERGIC3, TGIF2, VSTM2L, LOC107985380, JPH2, ADA, SLPI, TNNC2, SNX21,
ZSWIM3, AL162458.1, RNU6-497P, RNU6-563P, NCOA3, PARD6B, DPM1, MOCS3, ENSG00000236352, ENSG00000228340, LSM14B, ENSG00000289236, CABLES2, OGFR, PTK6, TNFRSF6B, FP565260.5, C21orf91, LINC00320, ATP5PF, GABPA, APP-DT, ADAMTS1, ENSG00000178457, RWDD2B,
ENSG00000235312, ENSG00000249209, SETD4, ENSG00000236677, CHAF1B, CLDN14, BRWD1, SH3BGR, KRTAP12-2, UBE2G2, ENSG00000236519, SUMO3, COL18A1, LOC101928796, AP001476.1, XKR3, CECR2, ESS2, TANGO2, RANBP1, TRMT2A, LZTR1, AC002470.1, LINC02554, ENSG00000230051,
CHEK2, Z93930.2, SF3A1, CCDC157, SLC35E4, ENSG00000213888, YWHAH, ENSG00000275656, RFPL2, RTCB, MCM5, ENSG00000278948, CBX6, EP300-AS1, L3MBTL2, CCDC134, NDUFA6, NDUFA6-DT, ENSG00000274717, SMC1B, RIBC2, BRD1, ENSG00000144455, ITPR1-DT, LOC124906209,
RAD18, AC022007.1, VHL, ENSG00000289763, TSEN2, ENSG00000224039, LOC105376975, KAT2B, NGLY1, OSBPL10, ZNF860, RPL21P137, AC123023.1, ENSG00000290046, SCN5A, ENSG00000223797, ZNF621, KRABD1, EXOSC7, ZDHHC3, LZTFL1, AC104304.3, CCDC71, HEMK1, CISH,
MAPKAPK3, DOCK3, MIR4787, ACTR8, RNU6-1181P, ENSG00000272146, RPP14, HTD2, SCAANT1, ENSG00000163602, EPHA6, LOC124909397, ENSG00000239445, ENSG00000184220, PCNP, LINC01990, ENSG00000242242, ENSG00000285585, HACD2, PRR23E, ABTB1, ENSG00000244300, FAM86HP, TF, CEP63,
ENSG00000288700, ANAPC13, FAIM, CLSTN2, WWTR1, WWTR1-AS1, MINDY4B, TRIM59-IFT80, LINC01322, ZBBX, AC007620.3, AC092953.2, EIF2B5, ENSG00000272721, VPS8, ETV5, ENSG00000283390, EIF4A2, AC112907.3, BCL6, ENSG00000289331, ENSG00000224187, P3H2, FGF12, MB21D2,
RNF168, ENSG00000232065, CEP19, FYTTD1, SLC49A3, TMEM175, GAK, RNF4, SLC75A1, ENSG00000249673, HTT-AS, FAM86EP, ENSG00000253917, STX18, STX18-AS1, MSX1, ENSG00000245468, DEFB108F, EVA1CP1, RNA5SP155, DHX15, RELL1, FAM114A1, MIR574, LIAS,
RPL9, LNX1-AS2, EXOC1, ENSG00000249472, CXCL1, BMP2K, BMP2K-DT, PLAC8, ENSG00000213608, PTPN13, SCPPPQ1, ENSG00000251437, AC097459.1, TBCK, AIMP1, PAPSS1, HADH, LEF1-AS1, SEC24B-AS1, TRPC3, TRPC3-AS1, GAB1, ENSG00000245112, EDNRA, ENSG00000251254,
RN7SL446P, RNU6-1285P, ENSG00000250622, AC079768.4, ENSG00000198948, SAP30, ING2, AC074194.1, CASP3, PRIMPOL, ENSG00000289197, AC116351.2, ENSG00000188002, SDHAP3, AC094105.1, ATPSCKMT, ROPN1L, ENSG00000250600, RNA5SP180, C5orf22, ZFR, SUB1, SKP2, LMBRD2, OXCT1,
ANXA2R-AS1, MCIDAS, MIR5687, ERCC8, CENPK, AC025442.1, POLK, LHFPL2, ARSB, TENT2, ZFYVE16, ENSG00000289317, ENSG00000251450, ZCCHC9, CKMT2-AS1, ENSG00000287180, RHOBTB3, ENSG00000249495, MACIR, LYRM7, GDF9, UQCRQ, AC010307.3, XTBD1, TXNDC15,
FAM13B, ENSG00000246323, NME5, SPRY4, SH3RF2, GRXCR2, CSNK1A1, ARHGEF37, RNU6-588P, NDST1, TNIP1, GALNT10, SAP30L, SAP30L-AS1, CNOT8, ENSG00000279204, UBLCP1, ENSG00000288764, ENSG00000249738, HMMR, NUDCD2, INSYN2B, NPM1, CPEB4, ZNF346,
HNRNPAB, CNOT6, LOC729707, LINC02521, LINC01600, SERPINB1, LINC01011, ECI2, ENSG00000218574, FARS2-AS2, ENSG00000288860, SSR1, TFAP2A-AS2, SMIM13, ENSG00000234261, JARID2, TDP2, ACOT13, H4C1, H1-2, H4C4, GUSBP2, ENSG00000290009, ENSG00000220758, ZSCAN23,
RPS17P1, ENSG00000229068, ATP6V1G2, PRRC2A, ENSG00000289375, LINC03219, ENSG00000289559, ILRUN-AS1, RPL10A, CLPS, PPIL1, RNU6-250P, ABCC10, HSP90AB1, RHAG, MIR5685, CDC50A, TMEM30A-DT, FILIP1, ENSG00000231762, IRAK1BP1, LCA5, BCKDHB, ENSG00000271793, ANKRD6,
TSTD3P, RNA5SP211, LINC00222, AL589684.1, MROCKI, FAM184A, TBC1D32, SERINC1, ENSG00000279114, ECHDC1, C6orf58, PTPRK, ENSG00000289190, SMLR1, ENPP1, EEF1A1P36, LOC124901408, AL135902.2, RN7SKP106, GINM1, RAET1K, PLEKHG1, MPC1, ENSG00000261420, SMOC2,
ENSG00000226445, PDCD2, PDGFA, SUN1, ADAP1, TMEM184A, LFNG, BRAT1, LOC107986760, RBAK, RBAK-RBAKDN, MIOS, ENSG00000272894, GLCCI1, ENSG00000233108, BZW2, LOC101927609, HDAC9, HYCC1, OSBPL3, AC004593.2, CRHR2, NEUROD6, POLD2, CAMK2B,
ZMIZ2, IGFBP3, DDX43P2, EEF1DP4, ENSG00000239985, CCT6A3P, AUTS2, ENSG00000289042, STYXL1, MDH2, ENSG00000289059, TMEM243, VPS50, PPP1R9A, LMTK2, SMURF1, BUD31, ENSG00000184414, ENSG00000289886, CUX1, ARMC10, DPY19L2P2, ENSG00000239569, DUS4L, COG5,
DUS4L-BCAP29, PNPLA8, IMMP2L, TMEM168, AC004946.1, ENSG00000228700, CEP41, AC058791.1, RPS14P10, AGBL3, RNU6-223P, KIAA1549, HIPK2, RNU1-58P, SLC37A3, AC004918.4, ENSG00000290815, ZNF786, INSIG1, RNF32, RNF32-DT, ENSG00000289418, MIR596, LOC105377779, AGPAT5,
DEFA11P, ENSG00000269954, USP17L7, REEP4, PDLIM2, AC107373.3, FBXO16, DCTN6, AC069120.1, PLEKHA2, HTRA4, ENSG00000289853, AP3M2, AC103724.3, VDAC3, MCM4, ENSG00000253654, LYPLA1, CHCHD7, RAB2A, AC068389.1, GGH, ARMC1, MCMDC2, NCOA2,
SBSPON, RPL7, AC013509.1, ZFAND1, SNX16, LINC02235, LOC124906712, LOC105375638, ESRP1, CCNE2, NIPAL2, KCNS2, ENSG00000253395, NCALD, AC025370.1, ZFPM2, LOC100132280, ENSG00000225885, ENSG00000253819, TBC1D31, MYC, ENSG00000254255, PHF20L1, ENSG00000261220, ENSG00000289906,
ENSG00000289741, EEF1D, TIGD5, BOP1, RPL8, MIR6850, DOCK8, PUM3, ENSG00000289552, GLIS3, ENSG00000228322, ERMP1, ENSG00000270712, TEK, APTX, NOL6, ENSG00000232983, APBA1, GCNT1, RASEF, ENSG00000270166, NAA35, AL772337.2, DIRAS2, MIR4670,
IPPK, AL583839.1, MIR23B, AL161729.1, ZNF367, TMOD1, ENSG00000224001, ANKS6, SEC61B, ALG2, LOC124902232, ENSG00000255145, PLPPR1, SMC2, FKTN, FKTN-AS1, DNAJC25, DNAJC25-GNG10, INIP, AL138895.1, TRIM32, C5, RABGAP1, ENSG00000286718, STRBP,
RABEPK, MAPKAP1, MVB12B, ZBTB43, SLC2A8, PTRH1, SLC25A25, CIZ1, GLE1, SET, SPOUT1, LAMC3, FAM78A, SNORD36B, SURF4, STKLD1, UBAC1, SEC16A, AGPAT2, MIR4479, MAN1B1, MAN1B1-DT, NRARP, ZMYND19, PPP2R3B,
AL732314.6, SLC25A6, ARSF, AC003666.1, ENSG00000285602, CA5BP1, BCLAF3, CXorf58, APOO, LOC124900492, GK, TMEM47, ENSG00000238123, BCOR, ENSG00000270069, AL591503.1, UXT, UXT-AS1, RBM3, AC115618.1, SYP, CPSF1P2, CLCN5, MAGED1, TSR2,
APEX2, SNX12, FTX, SLC25A5, SLC25A5-AS1, ENSG00000101883, NKAPP1, ENOX2, MTMR1, TMEM187, VBP1, ZFY, NLGN4Y, TXLNGY, ENSG00000283040, LINC01770, GNB1-DT, MEGF6, CAMTA1, SPSB1, UBE4B, DFFA, DISP3, ENSG00000291077, CPLANE2,
CROCCP2, MFAP2, ENSG00000290096, SLC66A1, AKR7A2, CAPZB, RHCE, MACO1, PAQR7, GPR3, RPA2, YTHDF2, ENSG00000289291, AL136115.3, ENSG00000290045, AL109945.1, ENSG00000278966, ZSCAN20, ZMYM1, ZMYM4-AS1, MAP7D1, MANEAL, INPP5B, MACF1, ZNF684,
HIVEP3, CCDC30, ENSG00000285728, P3H1, C1orf50, LOC124904715, C1orf210, B4GALT2, KLF17, RN7SL479P, RPS8, AL592166.1, SNORD55, NASP, RAD54L, MKNK1, ENSG00000226133, NRDC, KTI12, AL445685.1, ENSG00000285839, ORC1, PRPF38A, MIR4781, CACHD1,
MIGA1, RNA5SP21, MGC27382, IFI44L, ENSG00000233008, AC092807.3, SH3GLB1, ENSG00000229201, TMED5, CCDC18, CDC14A, CYB561D1, KCNC4-DT, KCNC4, KCND3, CTTNBP2NL, TRIM45, WARS2, WARS2-AS1, RNU1-75P, AC245014.1, CD160, HJV, H2AC21, SF3B4,
PRPF3, FALEC, MCL1, LOC107985203, ENSA, LOC112268239, MINDY1, SEMA6C, ENSG00000289288, AL450992.2, FLG-AS1, LCE1E, S100A3, AL358472.4, HAX1, MIR4258, SCAMP3, CLK2, RXFP4, ARHGEF2-AS2, NES, METTL25B, ISG20L2, FCRL3, PIGM,
PEA15, NECTIN4, UFC1, MIR5187, SDHC, NOS1AP, AL356441.1, ADCY10, MRPS14, ENSG00000120341, ABL2, TDRD5, FAM163A, IER5, ENSG00000289589, APOBEC4, EDEM3, SWT1, ENSG00000273004, PRG4, TPR, RO60, GLRX2, ASPM, DENND1B,
RNU6-89P, LOC124900426, ACTG1P25, ENSG00000291234, TMEM183A, ENSG00000224671, FMOD, SNRPE, TMCC2, SLC45A3, IKBKE, CD55, ENSG00000203709, ENSG00000225712, G0S2, TRAF5, ENSG00000237980, FLVCR1, FLVCR1-DT, PROX1-AS1, KCNK2, C1orf115, FAM177B, CNIH3, LBR,
ENSG00000289602, LINC01703, RPS18P3, OBSCN-AS1, RHOU, ENSG00000223635, URB2, CAPN9, C1orf198, DISC1, LNCATV, RBM34, ENSG00000289114, LYST, GREM2, EXO1, SPMIP3, SCCPDH, AHCTF1, ZNF695, ENSG00000227671, ZNF496, ENSG00000289728, OR2B11, LARP4B,
ENSG00000234556, USP6NL, UPF2, LOC105376429, ITGA8, SKIDA1, AL358780.1, RN7SKP37, ODAD2, MTPAP, KIF5B, CREM, LOC105378268, RASGEF1A, ENSG00000230555, ZNF488, CISD1, BICC1, CDK1, RHOBTB1, NRBF2, PALD1, MRPS16, ENSG00000227540, CHCHD1,
ENSG00000288823, NDST2, ENSG00000272916, COX6CP15, PRXL2A, AL844892.2, KRT8P38, ACTA2, PANK1-AS1, AL157400.3, PPP1R3C, TNKS2, TNKS2-DT, MYOF, PDE6C, ALDH18A1, RRP12, BLOC1S2, SCD, HIF1AN, KCNIP2, LDB1, CFAP58, CFAP58-DT, ADD3,
ENSG00000233547, TDRD1, RAB11FIP2, CASC2, RGS10, FGFR2, BUB3, BX469938.1, ENSG00000289280, PTPRE, ENSG00000235010, AL592071.1, AC131934.1, GATD1, GATD1-DT, AP006621.2, POLR2L, TOLLIP-DT, ENSG00000287935, ENSG00000230980, OSBPL5, ENSG00000230593, ENSG00000291143, LOC283299, ENSG00000255159,
MIR5691, AMPD3, LYVE1, LINC02547, ENSG00000255400, MIR6124, LINC02545, SAA1, RNA5SP334, NAV2, BDNF, METTL15, CD44-DT, COMMD9, HSD17B12, ALKBH3, ALKBH3-AS1, AC087521.3, C11orf96, EXT2, ACP2, RN7SKP259, LPXN, TMEM109-DT, TMEM258,
FEN1, MIR611, FADS3, RPS2P37, BSCL2, TTC9C, TMEM223, MIR6514, MAP4K2, MIR6750, ATG2A, TM7SF2, AP003068.3, ZNHIT2, ENSG00000278952, MASCRNA, DRAP1, PELI3, ZDHHC24, ACTN3, FAM86C2P, ENSG00000254610, ENSG00000290995, TCIRG1, ENSG00000289908,
ACTE1P, LAMTOR1, ARAP1-AS2, AP002770.1, GDPD5, AP002815.1, EMSY-DT, AP003119.1, ALG8, KCTD21-AS1, RAB38, CTSC, LOC101929174, VSTM5, ENSG00000270578, RAB39A, ENSG00000254730, NXPE2, PCSK7, RNF214, CEP164, AP000892.1, TMPRSS13, ENSG00000289124, C2CD2L,
ABCG4, RNF26, C1QTNF5, GRIK4, TIRAP-AS1, ETS1, KCNJ5, ENSG00000255188, ENSG00000289223, ENSG00000274197, AP003025.2, AP001999.2, ENSG00000203648, TEAD4, ENSG00000242444, ENSG00000111671, RPL13P5, C1R, ENSG00000279865, KLRK1, KLRC4, ENSG00000255819, MIR614, GPRC5D-AS1, ENSG00000255749,
ART4, RERG, RN7SL67P, RECQL, GOLT1B, TM7SF3, ERGIC2, DDX11, DDX11-AS1, ETFBKMT, AC009464.1, SLC38A4-AS1, SLC38A4, AC004241.4, ZNF641, AC090115.1, ENSG00000258101, TROAP, AQP6, SMARCD1, AC068987.2, AC068987.3, NR4A1, RARG, ESPL1,
MAP3K12, ENSG00000289154, AC079310.1, GDF11, PYM1, SMARCC2, PAN2, ATP5F1B, LRP1, COXFA4L2, MARCHF9, LRIG3, LRIG3-DT, ENSG00000257146, LINC02454, CAND1, CPSF6, RAB3IP-DT, CNOT2, TRHDE, ATP2B1, AC123512.1, CLLU1, ENSG00000266923, ENSG00000273570,
DRAM1, PARPBP, CHST11, NUAK1, RIC8B, ENSG00000257545, ABTB3, PWP1, UNG, VHRT, BRAP, ACAD10, SLC8B1, ENSG00000290033, NRAV, CABP1, HNF1A, P2RX7, AC084018.1, MLXIP, HCAR1, PITPNM2, ATP6V0A2, CCDC92, SCARB1,
LINC02826, AC055717.2, EP400P1, AC138466.1, LINC02361, CHFR, ENSG00000236617, MPHOSPH8, PSPC1, EEF1AKMT1, CDK8, MTIF3, ENSG00000289827, GSX1, ENSG00000261485, ENSG00000122043, LINC00365, AL161893.1, USPL1, AL139081.1, ENSG00000280431, LINC00571, LHFPL6, COG6, ENSG00000288542,
FOXO1, RGCC, CCDC122, LACC1, ENSG00000280357, LINC00330, CPB2, ENSG00000277752, WDFY2, TARDBPP2, PCDH9, BORA, MZT1, ENSG00000279754, KCTD12, FBXL3, MYCBP2-AS1, GPC6, ENSG00000289887, UGGT2, HS6ST3, TM9SF2, CLYBL, ZIC2, ARGLU1,
ENSG00000272274, AL138694.1, IRS2, ANKRD10, GRTP1, CHAMP1, ENSG00000257558, RNASE4, NDRG2, TRAV5, OXA1L, OXA1L-DT, SLC7A7, RBM23, PSMB5, BCL2L2-PABPN1, SLC22A17, FITM1, RPL27P1, AL121852.1, ENSG00000258704, AL121790.2, LRFN5, NEMF, RN7SL3,
SOS2, FRMD6, RTRAF, GPR137C, DDHD1-DT, TIMM9, KIAA0586, MNAT1, AL122035.2, AL049869.2, EXD2, ENSG00000258957, SLC10A1, ENSG00000258689, ACOT4, ENSG00000288797, DLST, ENSG00000259687, SAMD15, AF123462.1, FLRT2-AS1, ENSG00000275198, GLRX5, CCNK, AL160313.1,
WARS1, WDR25, SNORD114-1, SNORD114-11, LOC100128373, RCOR1, BAG5, COA8, ENSG00000256500, ENSG00000258748, SIVA1, AKT1, AHNAK2, TEDC1, IGHVII-15-1, IGHV3-21, IGHV3-23, APBA2, TJP1, AC022613.2, ENSG00000259720, LPCAT4, LINC01852, BAHD1, CHST14

Transcription factor: AR (androgen receptor)
